Gfi1b (growth factor independent 1B) (part 1 of 2)
Mus musculus, TFLink, small- and large-scale evidence

Targets (5886):
Ncoa1, Fhip2a, Mrpl32, Slc18a1, Mrps18b, Syp, Clptm1l, Meig1, Apeh, Gpx1, Stk40, Wwp1, Eftud2, Bcs1l, Sod2, Adam10, Lmbrd1, Fuz, Cd68, Tcam1, Lrrc56, Ermp1, Atp1b3, Rbm10, Bcl2l12,
Cobll1, Igf2bp3, Ska2, Capzb, Ica1l, Skp2, Sccpdh, Creb5, Odr4, Pik3r2, Cyb5d2, Ube2e3, Gga2, Mettl15, Zfp827, Gstp1, Lss, Eya1, Gtf3c4, Scn8a, Tyw3, Ltc4s, H1f4, Tmem268, Bend5,
Ints1, Fmc1, Ino80d, Lratd2, Ifi207, Rbm18, Gan, Tmtc4, Nipsnap2, Terf2, Arpc4, Cabin1, Med21, Crlf2, Rgs14, Ern1, Cfap57, Wsb2, Gemin7, Khdrbs1, Msantd2, Taf5l, Spast, Slc27a4, Mrrf,
Eri1, Snx10, Ndufa13, Gm21981, Mnat1, Rab39a, Marchf5, Mettl23, Asf1b, Ttk, Txndc11, Homer1, Btd, Tspan33, Smim20, Rragc, Rph3a, Cltb, Hspe1, Atp13a3, Tob2, Rexo5, Tmem185b, Casp7, Cpne1,
Dusp7, Nudt9, Zfp655, Tbc1d25, Snrnp200, Psd, Ttc16, Otos, Zbtb7b, Rapgef2, Napg, Cenpu, Myo1e, Atp5mc3, Tada2b, Zmat2, Gm10964, Or12j5, Atp9b, Nudcd1, Lgals3bp, Cxcl1, Gclc, Mmp9, Xbp1,
Pik3c3, Rab33b, Cldn1, Ccdc63, Glrx3, Kmt5a, Dclre1c, Arel1, Msh4, Hmgcs2, Rbks, Ints5, Tomm70a, Ubash3b, Carm1, Mtmr14, Aarsd1, Hic1, D2hgdh, Cldnd1, Chtop, Rab3d, Llgl2, Tmed1, Tarm1,
Ahi1, Gm42791, Ccdc127, Ca6, Ifitm6, Gins3, Rps25, Hhipl2, Lrrc75a, Nr4a1, Lrrc27, Rmp64, Olfm5, Ankrd26, Scarb1, Tubgcp4, Tcf4, Gmip, Shld1, Ubp1, Slc2a9, Mrpl13, Ndufa12, Trmt5, Commd5,
Tmem177, Apbb3, Psmb3, Gss, Dnajc17, Septin9, Ccdc24, Sfxn2, Map3k21, Gpr155, H2ac8, Sde2, H2ac23, Gm42957, Dpcd, Dnaaf11, Mrps2, Rpl4, Slc33a2, Mboat2, Cnn1, Mdm4, Mus81, Mplkip, Cul9,
Gm28047, Prkn, Pkn3, Irak2, Hspd1, Galr3, Gpatch8, Tmem38a, Guk1, Nfya, Traf3ip2, Hyou1, Plvap, Brf1, Atl1, Adora2b, U2af2, Lrrc20, Parg, Nags, Pip4k2c, Aaas, Cenph, Dhx29, Ttc21b,
Rasgrp4, Abca6, Art5, Sptbn1, Naga, Epg5, Mmgt2, 1810062G17Rik, Rtkn, Cic, Ankrd2, Mapkap1, Kctd9, Dnajc5g, Uqcc4, Nedd4l, Lix1, Rwdd3, Rprd1b, Dlk2, Zcchc2, Slc49a4, Ube4b, Prkcq, Magoh,
Tipin, Stradb, Parvg, Gdf9, Faah, Oxa1l, Grk2, Ints3, Lyrm2, Zcchc4, Kansl1, Nfkbiz, Phactr4, Adcyap1, H2bc18, Rheb, Ncaph, Cdc40, Atp6v1b2, 6430550D23Rik, Xrra1, Grk4, Chchd7, Abcg2, Fbxo33,
Zkscan17, Ulk3, Znrd2, Dpy19l4, Glul, Nudt17, Inpp5e, Usp10, Cenpe, Lsr, Marchf9, Zdhhc6, Mycbp2, Proser1, 1700056E22Rik, Strn3, Hmbox1, Tdp2, Ddost, Syngr1, Haspin, Pdlim7, Fbxl9, Mx2, Klf2,
Itga6, Pcgf2, Trib3, Rnf170, Cdc14b, Lmna, Rbbp6, Slc61a1, Dclk2, Cdr2l, Hfe, Miip, Dusp13, Mvk, Numb, Lrrc73, Ccdc40, Sec61g, Polr2f, Oxnad1, Nit2, Lrrc74b, Slc25a16, Cbx1, Dnajc4,
Abat, Creb3l4, Slc25a45, Zfand5, Mppe1, Nme4, Lrrc66, Tbp, Mrps5, Wdr4, Aste1, Chaf1a, Ctbp1, Mks1, Pcnx3, Kif1b, Dync2h1, Zfp146, Lyrm1, Ssbp1, Csk, Clec4a3, Cmas, Celf5, Ndnf,
Fam32a, Slc22a15, Rab40c, Rhobtb2, Esrrg, Calcoco1, Rab3gap2, Fbxo44, Atp5pd, Rpl15, Disc1, Nhs, Rbm43, Cpeb3, Foxo1, Capn2, Antxr2, Xrcc6, Smim29, Kif20b, Trim13, Tmem40, Zscan29, Mknk1, Ly6g6d,
Prkaca, Fubp3, Mtx2, Mef2c, Rbms2, Man1b1, Lbr, 2010109A12Rik, Myl6b, Snai2, Plekhb2, Scrn3, Tepsin, Gnb4, Tns1, Nexn, Hlcs, Lyplal1, Wnk4, Sox4, Zfp608, Mt1, Zcchc17, Ccne1, Clcn7,
Krit1, Lias, Hmgcs1, Armc9, Cxcl17, Shank2, Cnot6, Ddx59, Tspan4, Dpf3, Crtc2, Manbal, Zdhhc7, Rab3gap1, Dnai4, Pcca, Dnai7, Zswim9, Prpf4b, Tap2, Sema3g, Psmg3, Ccdc86, Gm6658, Ppm1g,
Cep83, Fbxw11, Cep55, A330017A19Rik, Usp30, Wdr31, Appl2, Taf13, Nub1, Vps33a, Exoc6, Cfap97, Rbm15, Evl, Atg4c, Slc16a3, Erich6, Elovl5, Dusp19, Traf4, Atp5mf, Rhno1, Dtx3l, Carmil1, Tal1,
Olfml3, Ank3, Ptbp2, Tpk1, Dgkz, Cfap221, Pard3, Zc3h7a, Id3, Rag1, Naa40, Dlg1, Use1, Lekr1, Cerk, Atg7, Siah2, Tut1, Enkur, Fanca, Phyhip, F10, Acacb, Wdr77, Map3k3,
Galnt3, Brap, Nr2f6, Brf2, Tlcd2, Hspa9, Lrwd1, Pnrc2, Clcn3, Rabl3, Crbn, Fbxo10, Coa8, Gria2, Mrpl30, Psmf1, Tgif1, Rdh13, Lig1, Klhl22, Abca17, Rpsa, Zmiz1, Plin2, Zfp260,
Cited2, Rbm6, Psmd4, Tmem68, Abhd17b, Sema4c, Fuca1, Fcrl5, Tpcn1, Nhlrc3, Hinfp, Gtpbp10, Sarm1, Ttll11, Pitrm1, Rad54l, Rmi2, Zfp958, Rplp0, Baiap3, Npr2, Piga, Ankrd52, Sp4, Comtd1,
Sri, Ecpas, Dhx35, Ccdc87, Raf1, Impdh2, Ccdc18, Pitpna, Ctu1, Tbce, Scly, Spryd7, Ubac2, Kif3a, Pyroxd1, Zfp672, Zdhhc12, Frg1, Plxna3, Zscan12, Plppr3, Pbx1, Clpp, Abcg5, Atic,
P4ha1, Hspa1l, Snx27, Smim12, Kbtbd3, Dido1, Efnb1, Tpcn2, Lgmn, Mastl, Faf1, Mipol1, Tsc22d4, Gcnt2, Itpr3, Prr11, Map2k5, Rtp4, Sdc1, Shf, Nphp3, Myh3, Ogdhl, Nsun5, Rbm22,
Nudt2, Rps2, Chd7, Wdr45, Wdr38, Spsb1, Cryzl1, Pf4, Trappc1, Sgk1, Ipo9, Dnajb2, Aldoa, Sqle, Spns2, Cyfip1, Asic4, Mcpt2, Rad52, Pradc1, Cd320, Erlec1, Barhl2, Arrb1, Ldah,
Rbbp4, Yy1, Serpinb6a, Armc7, Mrpl27, Pkm, Dner, Sh3bgr, Ilrun, Hyi, Zfp940, Zc3h3, 1500011B03Rik, Dnajc6, Arfip1, Tfam, Niban2, Taok3, Ccdc93, Klhdc1, Kif9, Sf3b4, Kxd1, Foxd2, Urm1,
Aldh3b1, Sirt2, Nit1, Sgsm2, Slc25a3, Rasal2, Cep112, Ralgds, Dnajc13, Zfp148, Col4a5, Pafah1b1, Phf5a, Aspscr1, Aqp7, Ift57, Trmt10b, Lsm14b, Dph2, Usp4, Wasf1, Ppp1r15a, Msrb2, Cpap, Gdpgp1,
Rbpms, Cemip2, Uqcrfs1, Sephs1, Cwc15, Gm21958, Coq4, Abhd4, Arpin, Mrgbp, Dnm2, Pheta1, Samtor, Pigv, Kctd13, Unc13d, Hsd17b11, Sass6, Sh2d2a, Mrpl15, Rspry1, Mc5r, Tex261, Slc38a12, Slc52a3,
Tgfbrap1, Cachd1, Invs, Tenm4, Elp6, Wwp2, Trib1, Gmppb, Zfp87, Synj2, Sf3a3, Lmnb2, Ppfia1, Arid2, Mapda, Mga, Scamp4, Babam2, Tmem151a, Uvssa, Xkr5, Lsm14a, Gpam, Tnfrsf14, Commd1,
Ift140, Yju2b, Acad8, Unk, Cript, Cttnbp2nl, Usp3, Gm9958, Bbof1, Ptafr, Calcrl, Mad2l2, Fam193a, Slc9a8, Xylt1, Med26, Gm14548, Fkbp3, Cecr2, Smim5, Map3k4, Gm20715, Eno1, Tgfb3, Camk2n2,
Gpr107, Ighmbp2, Ndufaf3, Ube2q2, Fam91a1, Pgm2, Yipf4, Slc24a4, Oma1, Lin52, Mapk3, Impg2, Itm2c, Mvb12a, Idh3b, Zfp62, Ppm1a, Tmem97, Plcg2, Gne, Map2k6, Atg16l1, Papln, Ifih1, Ppa2,
Arhgap21, Mad2l1, Uspl1, Lrrc46, Prtn3, Mob4, Chchd1, Dipk1a, Tas1r1, Baz1a, Mpdu1, Klhl21, Polr3gl, Vps13a, Cd40, Pym1, Slc25a18, Zscan21, Ebpl, Pi4k2a, Lsm10, Mfsd2b, Bcl2l1, Gins1, Ssh2,
Plekhg2, Gen1, Kdm3b, Hmx2, Ap1g1, Rmi1, Atf5, Rad1, Gngt2, Fzd5, Tbc1d2b, Smim8, Coq2, Tle3, Arfgap1, Gm10715, Rsl1d1, Sumo3, Madd, Slc44a1, Tmem141, Irak4, Raly, Asb6, Stxbp4,
Hbp1, Dhps, Prdm9, Slc7a1, Pebp1, Slc3a2, Aldh6a1, Phf14, Tmco1, Atg4d, Zfp974, Pnp, Meaf6, Tbcb, Bola3, Dap3, Rad23b, Tcaim, Dusp14, Tcp11l2, Chchd6, Diaph1, Adcy6, Akr1a1, Ccdc117,
Babam1, Cdc20b, Nmnat1, Ly96, Rapgef3, Rimklb, Max, Snrpc, Mcl1, Nlrp3, Nup42, Rassf5, Szt2, Slc25a19, Arhgap11a, Zfr, H2-K1, Stip1, Slc35c1, Slc12a6, Pigw, Esd, Ciart, Rad17, Ddx49,
Cops7b, Slc18a2, Smim30, Shq1, Timm23, Mydgf, Slc15a3, Unc5c, Cln3, Tlr8, Shroom3, Hmg20b, Mrpl50, Hps1, Klhdc10, Dcbld2, Tubgcp5, Fkbp2, Tgoln1, Wdr41, Man2c1, Dut, Rab36, Pigr, Mrpl33,
Stx8, Cmc2, Hydin, Prc1, Pigyl, Synpo, Slc38a10, Rnaseh2c, Fahd2a, Grsf1, Zfp771, Mars2, Glra1, Tmem129, Srebf1, Mcat, Tceanc2, Gap43, Gm9747, Tmem247, Golm1, Zfp444, Slc38a6, Ptges3l, Iqcg,
Rwdd1, Anp32e, Slc37a3, Mif, Lap3, Caskin2, Glcci1, Hormad2, Zfp740, Copb2, Fam53a, Gpatch11, Myo6, Rasa2, Vcf2, Chd8, Foxk2, Zfp282, Rnf44, Psmd7, Acss2, Cdc42se1, Katnip, Rpl37, Nbeal2,
Sike1, Phlpp2, Aplp2, Bbs5, Zfp189, Rapgef6, Dffa, Irf2bp1, Ncbp3, Rgs12, Phf12, Nt5c3b, Fbxl17, Rwdd2a, Nsmce1, Srgap2, Tac4, Ucn, Pqbp1, Cyp39a1, Cdv3, Idh3g, Gpr34, Col14a1, Arpc3,
Lsm1, Ifitm5, Ascc2, Zic4, Trim26, Tas2r41, Tatdn1, Evi5, Sppl3, Sp100, Ywhae, Cenpv, Josd1, Gca, Tubb5, Slc17a5, Prkag2, Tnip1, Mpo, Derl1, Tk1, H2ac7, Taf1b, Dis3, Pecam1,
Wac, Atp5if1, Ctdsp1, Unc45a, Zfp628, Trmu, Tnpo1, Cebpzos, Sbds, Nsa2, Qrfpr, Nop14, Hspa4l, Fads6, Lrrc40, Cdc26, Zup1, Slc9a5, S1pr1, Aup1, Dock10, Tpgs2, Klhl20, Mrnip, Phykpl,
Phpt1, Ttll5, Nek7, Pcdh18, Tlnrd1, Slc66a3, Spmip8, Ank, Foxred2, Ublcp1, Camkmt, Ptpn21, Zp1, Zfp120, Tpst1, Smim33, Usb1, Bend4, Shank3, Tmem70, Chl1, Cog4, Ube2c, Slc12a4, Prcp,
Ndufs3, Ntmt1, Gar1, Arpc5l, Golga1, Samd15, Larp7, Dars1, Rcn1, Mpzl1, Fmnl3, L3hypdh, Pla2g4a, Nr1d2, Setx, Tpd52l2, Ass1, Itprip, Retreg3, Atxn2, Nudcd3, Nt5m, Aff1, Elavl2, Trip12,
Zfp1, Arhgef1, Zfp712, Tcf24, Ggps1, Ppp4r3b, Chchd2, Pgap2, Mmadhc, Map3k11, Arid4b, Mob3c, Arl14ep, Fam120c, Ppp1r11, Crkl, Asph, Rab12, Cul1, Zgrf1, Acyp1, Mpnd, Traf7, Eno2, Rnf4,
Serpini1, Tet2, Phospho1, Ddx39b, Icam2, Slc75a1, Vps45, Slc35e2, Cdin1, Pdik1l, H4c1, Zbtb8os, Cenpk, Hars1, Mis12, Dnase2a, Ablim1, Mpp4, Hexa, Ppp2r5a, S100a3, Cox17, Tfr2, Eif2b4, Fam3a,
Polr2g, Tent2, Tbc1d12, Esf1, Tm7sf3, Iba57, Ccdc38, Adcy9, Cntnap2, Actn4, Csnk1a1, Metap1, Wdfy3, Fut7, Cbx8, Rflnb, Cst3, Aagab, Zfp428, Hk1, Irf9, Mettl5, Nbdy, Ubfd1, Eif2b3,
Creld1, Stam2, Ktn1, Apobr, Tcea2, Camkk2, Otop2, Mutyh, Lrp10, Mcm2, Pcid2, Zbtb8a, Dhx34, Tbc1d23, Styk1, Zfp367, Bms1, Trmt44, B3gnt2, Nme6, Zfp40, Mfap3, Tst, Prpf18, Tbc1d8,
Fkbp5, Cxcr4, Yipf3, Psmg1, Kif17, Rnpep, Sft2d2, Iws1, Mrpl44, Ruvbl2, Fbxo31, Sowahc, Antkmt, Tspan9, Pcdh12, Sar1b, Sack1g, Lipa, Rnd1, Macf1, Actr3, Tert, Krabd3, Mnd1, Clec2d,
Naf1, Srp14, Eif3i, Gapvd1, Tti2, Spag7, Vars1, Eme2, Arid3a, Nup85, Josd2, Gpr3, Bri3, Ndufa3, Gm16181, Ctnnbip1, Nars1, Prdm15, Nfkbie, Krr1, Ctdspl2, Nwd1, Apex2, Mto1, Vsnl1,
Smc3, Anapc5, Dnai3, Stard4, Kctd18, Paf1, Mllt3, Hmgxb3, Tppp3, Zcchc7, Fam13b, Ppp1ca, Tmem116, Gm5617, Shisa5, Hmgxb4, Ripor1, Thoc1, Gm10644, Gpkow, Spns3, Ell3, Mrps33, Mapk6, Upp2,
Nthl1, Katnal1, Spata6, Tet3, Pop5, Pik3cd, Polr1c, Srl, Rab6a, Angptl4, A930004D18Rik, Rpl7a, Htatip2, Spata24, Cdk5rap1, Stk26, Tmem198, Dpm1, Nicol1, Limk2, Rtbdn, Dynll1, Gadd45a, Nutf2, Jsrp1,
Tnrc6c, Septin1, Slc7a6os, Slc37a1, Lmbr1, Stx12, Stambpl1, Ubc, Adprm, Rack1, Tesc, Plp2, Cisd2, Tfe3, Rfx5, Bmpr1a, Ube2z, Ccdc13, Tmem266, Kif14, Cdan1, Mvd, Scamp2, Triobp, Synm,
Cep250, Sh3bp5, Pir, Tmem267, Malsu1, Dpm3, Sema6b, Garem1, Ddhd1, Cmtm7, Mfng, Adamts3, Lpar6, Ifit3b, Mmp8, Rab7b, Stn1, Fcgrt, Zfp521, Hemk1, Maml3, Zfp961, Zfp865, Sdhd, Tlcd1,
Wdr82, Tenm3, Pcdh19, Trip13, Cog6, Plch2, Cd207, Lactb2, Stag3, Timm29, Tti1, Cripto, Slc23a2, Gfi1b, Ptprs, Nfatc2ip, Zfp639, Rtraf, Rbm34, Me1, Tulp4, Csnk1g1, Zfp704, Sf3a1, Psmd3,
Serpinb6b, Agrn, Pkd2l2, Treml2, Mtif2, Bet1l, Zfp7, Serinc1, Hsp90ab1, Adh5, Mettl6, Atp5f1c, Treml4, Tbl2, Syncrip, Ndufaf5, Ash2l, Gcdh, Syne4, Gpn3, Usp45, Calhm5, Rdh10, Gm26920, Rnf169,
Myl12b, Gale, Zcchc9, Zfp536, Neurl2, Gm20441, Man2b2, Slc4a8, Wdr36, Uba7, Rbm25, Uros, Jrkl, Sox13, Emc8, Ppp1r12a, Apmap, Tmem229b, Cnot6l, Chmp3, Gcc2, Aph1a, Blvrb, Lrp2bp, Pacs2,
Tsen54, Pten, Tfec, Nfkbib, Cul2, Ubxn2b, Nrxn1, Cip2a, Rab34, P4hb, Zfp943, Anapc13, Eci1, Srsf1, Iqcc, Mcts1, Gm16253, Ift46, Rabggtb, Ccl25, Camta1, Dalrd3, Cluh, Lrp11, Fem1a,
Lmbr1l, Hdac7, Ccdc170, Ogt, Rock1, Slfn3, Map9, Haus8, Arrdc3, Myadm, Hes6, Pcbp1, Morn2, Eef1g, Vamp3, Ppif, Ten1, Adnp, Map3k7, Gda, Syt3, Tmem270, Wdr62, Hax1, Prdx5,
Aars2, Ttc7, Aifm2, Yipf2, Atxn7l3, Eef1akmt1, Rabepk, Pwp2, Xpo6, Stx4a, Hoxb6, Dnajc10, Arhgap35, Cep295, Arhgdia, Dgke, Clec12a, Snx1, Alkbh5, Rassf1, Vps26c, Phtf1, Gm5447, Exph5, Kdm6a,
Bpnt1, Txndc17, Rpl35a, Ssr4, Fyttd1, Ttc39b, Cmc1, Scp2, Hnrnpu, Ung, Ska1, Resf1, Kbtbd4, Psmd9, Bst1, Ehd4, Ndufs7, Slc52a2, Ppp1cc, Stoml2, Taf1a, Pou2f1, Cog7, Plscr3, Pomgnt1,
Rpl27, C5ar2, Usp5, Zfp938, Ccdc126, Ergic2, Cdc42bpa, Bcl9l, Fbxo11, Creld2, Tmem179, Arhgef39, Ncf1, Vps50, Fntb, Pigk, F2rl2, Dus1l, Acsf2, Bmf, Fam227b, Nova1, Hsbp1, Tacc3, Cpa2,
Shmt1, Cptp, Insig2, Eif3f, Ndor1, Pcdh1, Mgat4b, Entpd7, Ca7, Edc4, Plcxd2, Cfap61, Fbn1, Lgalsl, Cox4i1, Kash5, Lbhd1, Ppid, Mapk8, Taf1c, Ciao3, Rnf167, Taf8, Gramd4, Zfp65,
Wdpcp, Zbtb4, Extl2, Zfp36, Ptgs1, Cep164, Wdr70, Trappc2l, Nap1l2, Agbl5, Iqgap2, Hacl2, Ddx23, Rac1, Grhpr, Pttg1ip, Snx15, Has2, Rhof, Procr, Zfp512b, Timm22, Dipk2a, Frat1, Flot1,
Atg4b, Fnbp4, Pabpc4, Tpte, Gli3, D8Ertd738e, Stt3b, Actr1b, Elp4, Orc3, Ldha, Chpf, Trip11, Pygb, Pdgfa, Atp6v0e, Pde10a, Erap1, Foxj3, Oacyl, Abraxas2, Zbtb44, Rars2, Timm44, Pdk1,
Nectin2, Rev1, Arnt, Tbx18, Il9r, Tmem80, Bcl2l11, Rpain, Zfp369, Churc1, Usp9x, Hpcal1, Ggta1, Gpr137, Dcp1a, Yif1b, Pals2, Chkb, Tmem198b, Atp8b2, Ttf1, Dmpk, Atg14, Ube2d1, Arap1,
Rev3l, Toe1, Mocs3, 4930503L19Rik, Scgb3a2, Insig1, Utp23, Ccdc32, Itsn1, Ccdc92b, Neurl4, Snai1, Abi3, Fxyd5, Tpra1, Map3k5, Drc3, Kpna1, Fgd2, Mthfd1, Erbb3, Rbm47, Sart3, Ccdc110, Mcrs1,
Schip1, Ankrd13c, Cdca7l, Tmem234, Slirp, Fchsd2, Bcor, St7, Hif1an, Psma6, Ptpa, Tomm20, Mrps15, Ttc39d, Dcun1d5, Prdm1, Afmid, Ctsa, Dennd1c, Nfx1, Tbl1xr1, Mov10, Lyset, Rab1a, Erp29,
Cfap52, Lgr6, Txn2, Diaph2, Dnhd1, Mkrn1, Cdk2ap2, Polr2l, Ccdc122, Ttc1, Trim41, Zfp229, Mageb3, Tyw1, Tmem165, Lipt1, Htra2, Smarcd1, Aldh1b1, Slc35f5, Acp6, Cgn, Lats1, Cct4, Optn,
Tspo2, Isg20l2, Zscan25, Mamdc4, Trim6, Nfic, Capns1, Mrpl16, Fnip2, Kmt5c, Atrip, Sec14l2, Dhdds, Rbm39, Rpf1, Stmn1, Ptrh1, Dusp12, Aif1l, Isl2, Csrnp2, Bnip3l, Smad6, Vars2, Tmem67,
Ccdc15, Eif3g, Ep400, Poc5, Wiz, Gnl1, Map4k3, Ror1, Bfsp2, H13, Ptpn3, Spry4, Bmal1, B4galt5, Slco4a1, Emc3, Dtymk, Alg3, Cops8, S100a10, Frk, Itga4, Micos10, Rbp2, Acox1,
Lrch1, Nicn1, Tnpo3, Usp6nl, Ing5, Rab29, Wrnip1, Pgk1, Prkrip1, Sox9, Rwdd2b, Tcf7l2, Actl6b, Cnot4, Sh2b2, Prr14l, Hspa8, Add3, Bhlhe41, Dusp1, Brms1, Ro60, Tmem163, Mid1, Socs1,
Eloc, Srrm1, Gp1ba, Rnf130, Surf6, Tex9, Insr, Rpl29, Phrf1, Immp2l, Racgap1, Otud6b, Tmprss3, Thoc3, Cyb5r1, Lrpap1, Bltp3a, Tgif2, Il4ra, Taf11, Serf2, Plekha3, Sdf2l1, Zfp91, Capstert,
Eef1akmt3, Vstm2b, Vps37c, Lgals9, Frzb, Usp2, Rab5if, Vta1, Brox, Mtch2, Nsl1, Snrnp40, A130057D12Rik, Mrps16, Gbf1, Nelfe, Coa5, Clcc1, Csrp1, Gprc5c, Polr2a, Slc35g1, Shld2, Btg1, Arfgap2,
Zzz3, Nek5, Maff, Maf, Cox8a, Tmem126a, Idh2, Tnni3, Gng12, Bag1, Deaf1, Wrn, Bacc1, Eif4e, Stoml1, Pnpla7, Tzmp1, Spta1, Rubcn, Gmfg, C8g, Rrp9, Actr5, Impdh1, Edem2,
Srpk1, Ecd, Camk1d, Snrpd3, Timm17b, Mpz, Ndufa11, Mtmr3, Mcm7, Tspan32, Alas1, Tex22, Atxn2l, Hoxc5, Map2k1, Ncor2, Cd44, Cryz, Rab27a, Laptm4b, Mrm3, Ccdc191, Slc25a35, Ints6, Cstf1,
Nudt1, Ints7, Oas1c, Ranbp3, Inca1, Cstb, Dusp18, 3110070M22Rik, Zfp1006, Zfp791, Kif26a, Tmt1a, Megf8, Slc25a4, Slc29a1, Utp3, Abhd15, Zfp119a, Zswim8, Irs3, Tmc8, Drc10, Tmem131, Dnajb11, Haus4,
Ddx55, Dock9, Ncapd2, Slc9a4, Sdk1, Cystm1, Cd46, Klhdc2, Hcn3, Arhgef25, Arf1, Uqcc6, Fhdc1, Gdpd1, Smad4, Pole, Mettl16, Chst15, Cyb5r4, Emc9, Tet1, Pole4, Rhbdf2, Copa, Coil,
Cacna2d1, Mmp17, Acbd3, Trpm7, H2ac22, Zmym5, Vmp1, Rnd2, Gmnn, Akap10, Spsb2, Slamf9, Inf2, Uchl5, Endou, Klhl10, Maf1, Ndufaf4, Klhl35, Prss41, 2700049A03Rik, Yeats4, Pold2, Rpp21, Diablo,
Cidec, Hars2, Armc6, Aftph, Cpt1a, Itpk1, Pgm3, Tars2, Agap3, Tmt1a3, Sphk2, Selenow, Atad2, Phf3, Clec4a1, Vmac, Pafah1b3, Gpi1, Ankrd23, Catsper2, Relt, Hexim1, Cox6a1, Zcwpw1, Naa25,
Vav2, Lin7c, Dctn3, Ropn1l, Zfp113, Psme3ip1, Dcaf6, Nfia, Mthfd2l, Abhd13, U2surp, Keap1, Elmo1, Zdhhc19, Rbm12b2, Zfp51, Oxr1, Cnrip1, Zc3hav1l, Ndufs2, Dpy19l3, Ggct, Rassf8, Atg101, Lrriq1,
Zfp935, Nsfl1c, Gdf3, Rab5c, Txndc9, Ndc1, Tmem62, Snapc5, Cks1b, Atpaf2, Dlgap5, Sufu, Dock8, Cotl1, Slc30a10, Mmd, Znhit1, Ppip5k1, Sco1, Lrriq3, Slc25a5, Rbm33, Tbcd, Ddx42, Oser1,
Dnajc24, Usp35, Rpap2, Cog5, Plcg1, Hoxa11, Dok4, Kdm4b, Rpap3, Rin3, Cdk1, Lrrc47, Qtman, Slc35a4, Gm43552, Parp9, Ik, Ffar2, Vezf1, Ski, Vill, Cfap20, Glipr1, Rbbp9, Ptpn1,
Vegfb, Washc3, Vpreb1a, Cul4a, Znhit6, Tmem101, Trp53inp1, Zfp326, Mllt11, Sstr2, Dynll2, Abl2, Terf2ip, Pcdhga4, Ndufaf7, Dtwd1, Vwa3b, As3mt, Lacc1, Hivep3, Nek9, Cdk9, Wnt11, Pabpc1, Adss1,
Otulin, Kazald1, Zfp871, Trem1, Sfi1, Slc35b3, Pard6a, Arf6, Tmem167, Rab22a, Lrp1b, Klf10, Tpx2, Tob1, Kin, Samhd1, Orai3, Ube2b, Ddc, Fbxo9, Mrpl20, Nemp2, Bnip2, Nol8, Ccdc88c,
Shisa9, Ube4a, Qsox1, Ca10, Kat6a, Crcp, Bmpr2, Mrps26, Egfl7, Qtrt1, Cwc27, Ifna4, Fchsd1, Mrtfa, Pdhx, Syngap1, Ncbp2as2, Trim10, Cdca5, Yju2, B9d2, Rlf, Tnfrsf23, Gpr119, Rps3a1,
Necap2, Arfip2, Tube1, Pclaf, Mettl25b, Ppm1l, Ifngr2, Gorasp2, Ing1, Cyp20a1, Slfn9, Arl10, Nisch, Nrep, Rb1cc1, Cdc6, Tmppe, Mvp, Tpmt, Nfat5, Flvcr1, Dguok, Trappc2b, Cask, Wnt10b,
Was, Zfp386, Stard6, 2310061I04Rik, Apex1, Hmgb1, Eri2, Unc93b1, Cd53, Mr1, Stk36, Adprh, Ubn2, Dimt1, Pex6, Slc66a2, Gabpb2, Psmb4, Lmo2, Pus7, Pex13, Cfh, Exoc2, Zbtb16, Heatr5b,
Fcho1, Pon2, Hbegf, Desi1, Trappc9, Glod4, Gstt3, Cutal, Timm8b, Tmem179b, Cd2, Hmces, Fmnl1, Apobec3, Ift74, Zfp617, Tmem131l, Nsd3, Brd2, Rpl26, Lrrc8c, Pdxk, Srek1ip1, Fstl5, Aars1,
Rab3il1, Nf1, Usp47, Casp9, Gadd45b, Rpe, Irak1, Nipsnap3b, Camk1, Edaradd, Pafah2, Vsig10, Coa4, Cox7a2, P2rx7, Gm26965, Hic2, Pitpnm1, Ccnb2, Ccnk, Gmpr2, Dab2, Il1r1, Rpl9, Snx14,
Azin1, Foxred1, Cyb561d2, Actr3b, Sema4d, Trub2, Nploc4, Nfam1, Lin54, Pggt1b, Mon2, Micu1, Znfx1, Srsf7, Wtap, Spdl1, Irf3, Fam185a, Zbtb21, Mxi1, Ctcf, Nfs1, Ctnnal1, Slk, Gpc2,
Osgin1, Mrps27, Sec23b, Pld3, Ehd1, Fbf1, Alg10, Cwc25, Zbtb47, Ammecr1, Arhgap12, Nkpd1, Wdr19, Dgcr6, Usp48, Zfp142, Apoa5, Dnah7a, Abcf3, Wdr7, Clta, Relb, Rhbdd2, Nt5c2, Akr1b1,
Prkar2b, Nkiras2, Plekhd1, Glb1, Dnajb12, Tor2a, Pdzd9, Entpd5, Chp1, Pstk, Rsrc1, Glis1, Acot1, Phf24, Zbtb5, Etv1, Prr3, Rbm5, Exd1, Mak16, Idua, Nav2, Ppard, Rbm19, Ltk,
Guf1, Trim35, Mindy2, Ambra1, Cad, B4galt7, Cacng3, Tnnt1, Nfatc4, Card6, D430041D05Rik, Bcl9, Fbxl7, Lat2, Hilpda, Pias2, Fancd2, Eif6, Gm10840, Ap5s1, Psd3, Fancg, Zfp882, Kat14, Ly6e,
Cherp, Aox1, Ccndbp1, Ptp4a3, Rint1, Frg2f1, Kctd10, Piezo1, Plpp1, Zc2hc1c, Gpatch2, Srpk2, Sema6c, Mrpl11, Septin10, Ctsl, Kcnab1, Amz2, Gm11168, Zscan2, Abcb10, Yae1d1, Taf6l, Vax2, Yme1l1,
Fbxo21, Gtsf1, Gin1, Ttc34, Atp5mc2, Dynlt2b, A630001G21Rik, Bccip, Commd3, Mypop, Plekha1, Mrps34, Slc71a2, Kdm1a, Tmem150b, Ggt5, Bdp1, 4930519P11Rik, Elmod2, Smim26, Gm21985, Ankrd37, Isyna1, Sdsl, Apela,
Atf7, Pskh1, St3gal2, Zw10, Tmcc3, Acot11, Nrm, Abhd3, Ccs, Eif2s1, Gprasp3, Cpd, Stc2, Cxxc1, Larp4, Cchcr1, Arhgef11, Dph5, Dusp2, Tusc1, Cope, Rufy2, Kntc1, Txndc12, Sacm1l,
Defb2, Ift56, Ncbp2, Prpf38b, Eif4e2, Asxl2, Tmed4, Robo3, Cdc42bpb, Tmem217, Eef1akmt4, Banp, Agtpbp1, Senp1, Lars2, Zfp516, Milr1, Cntnap5a, Eef1b2, Ercc3, Npffr2, Sf3b3, Cyren, Eif3h, Nmnat3,
Tanc1, Cys1, Gng10, Tmem109, H2ac6, Ssb, Ptch2, Pax6, Gm26938, Iqsec1, Rhoc, Zfp82, Ago2, Zfp658, Cyth3, Sf3b6, Nsmce4a, Grb2, Nedd8, Cry2, Clasrp, Kmt5b, Pth1r, Cit, Twf2,
Gemin6, Tigar, Trmt2a, Emc4, Ncoa6, Orc5, Eeig2, Mipep, Camk2d, Crebzf, Large1, Hexb, Ift20, Hoxb7, Ddx21, Btbd19, Trub1, Pigx, Lsm2, Pde6d, Dennd4b, Fadd, Ift122, Psme3, Krt86,
Naglu, Vamp1, Ggt7, Eaf1, Prg3, Srrm3, Sec22c, Brix1, Ncoa7, Itga2b, Gpalpp1, Apbb2, Asah1, Ugt1a6b, Ets2, Kif22, Il17rd, Ddx6, Amn1, Fry, Xrn1, Dmap1, Nelfcd, Rarg, Fem1c,
Zfp809, Mgat4a, Fibp, Zc3h15, Blm, Cd300lb, Brca2, Adgrv1, Fbxo48, Lhx4, Paxbp1, Ppcdc, Frmd6, Stau2, Cdk8, Cacng2, Niban3, Rasgrp3, Arcn1, Trak2, Slc4a1, Qrich1, Zbtb20, Zbtb39, Qars1,
Rfesd, Sh2b1, Cox5b, Set, Dtx4, Hjurp, Trps1, Acbd5, Hes1, Cenatac, Trio, Adcy7, Rac2, Sp3, Epha2, Tigd5, H2bc4, Abhd8, Cacna1s, Hmox1, Tle1, Nob1, Acss1, Ctns, Slc35a1,
Etfrf1, Mlycd, Brca1, Rps6ka4, Cab39, Map6, Prpsap1, Gfra1, Abcb4, Tbc1d4, Tubb2a, Vim, Atf7ip, Zfp821, Mkks, Sox17, Slc12a5, Snx32, Pex11g, Nucb1, Fbxo5, Gnb1, Gm9837, Cops2, Slc2a8,
Iscu, Uba3, Hmgb2, Flnb, Nbl1, Kif18b, Gtf2i, Rnf126, Ppp1r17, Pfkfb1, Tedc1, Phgdh, Ndufb9, Pdlim2, Trim56, Ano6, Galnt10, Eif2ak4, Pspc1, Cenpn, Ykt6, Rfc4, Relch, Klhl25, Tram1,
Gm37988, Lcorl, Il7r, Kcnc1, Rpa3, Ube2l6, Malt1, Crlf1, Luc7l3, Ccdc171, Poglut1, Pank3, Eci2, Vwa8, Nbr1, Wsb1, Gnptab, Nol7, Mettl2, Eif5b, Mrps10, Nde1, Mysm1, Terf1, Sinhcaf,
Rhoh, Tomm40, Rrp8, Bard1, Tmem107, Sec13, Dnase1l3, Polr1b, Lrrfip1, Deptor, Kptn, P2ry6, Mapk8ip3, Traf3ip3, Timm10b, Rarb, Calr3, Txlna, Gusb, Scarb2, Acp2, Glt6d2, Sec22b, Serac1, Elk4,
Tectb, Dbnl, Mapkbp1, Aip, Zfp784, Rprd2, Abhd16a, Zng1, Cdk5rap2, Nudt8, Grpel2, Aurka, Tex2, Nrbf2, Twnk, Efr3a, Fan1, Pagr1b, Patl1, Atp2a3, Cwf19l2, Srsf11, Zmym1, Otud5, Lrp12,
Igsf3, Clasp1, Ugt1a6a, Plec, Gtse1, Supt4a, Zfp213, Gm10699, Mettl1, Cox15, Prkar1a, Yars2, Hmgn2, Kctd20, Tep1, Cpne4, Dlst, Trp53inp2, Zfp637, Mfge8, Fignl1, Septin2, Eif2s2, Ckap2l, Acvr1,
Arhgap22, Ppargc1b, Tnfaip2, Rab3c, Zdhhc17, Amacr, Ubald1, Nap1l5, Slc19a1, Poldip3, Sh3gl1, Kdsr, Stac2, Dennd5a, Itprid2, Thra, Tiam1, Sdf2, Epo, Tradd, Iffo1, Ap2a1, Letm2, Ptgr2, Gnb2,
Kmt2a, Wdr46, Hspa1b, Tnfaip1, Arhgef10, Htr1a, Rad51b, Ndufs1, Kifc2, Fbh1, Ccdc116, Ewsr1, Ube2j1, Metrnl, Rpl22, Atp8a1, Mtln, Sra1, Rnf7, Alox5ap, Moap1, Fam120b, Ckap2, Jtb, Hectd1,
Gnas, Zbtb35, Dab2ip, Slfn14, Tbc1d10a, Zfp707, Tmem219, Trrap, H2ac11, Pnisr, Ndufa5, Zfp280b, Fbxw5, Cpsf2, Macir, Pxn, Hectd2, Dst, Fbxo46, Rpl38, Snapin, Zc3h6, Rgs2, Zdhhc4, Gpt2,
Tnrc6b, Scaf4, Mbd6, Timm9, Rtf2, Wdr90, Madcam1, Nhlrc4, Denr, Agpat3, Noc4l, Fhad1, Macroh2a1, Fto, Osgin2, Setd1a, Tmf1, Ufd1, Zfp11, Pitpnm3, Gpr25, Stub1, Rpl7, Utp14b, Trim25,
Maea, Lyar, Mymx, Nbeal1, Zfp169, Tcaf2, Nol4l, Psrc1, Stx16, H2ac13, Lysmd3, Lsm8, Cmip, Fscn1, Slc5a6, Ppp1r7, Ap1m1, Zfp141, Hagh, Ddx52, Zcchc8, Hmgn1, Ankrd35, Upf3a, Ndufa9,
Cdk5r1, Cdkn2b, Rsrc2, Fanci, Dffb, Zbtb49, Lca5, Chchd4, Palld, Polh, Rptor, Cap1, BC025920, Cnih4, Pkd1l2, 2310022A10Rik, Cdk6, Gm5464, Uck2, Pilrb2, P2ry13, Mtmr6, Svbp, Snrnp25, Cd82,
Pcnx1, Sac3d1, Zkscan5, Cadps2, Ifnar2, Gcat, Pgap3, Ncoa4, Pdzd7, Fem1b, Thrap3, Auts2, Rpl13a, Fam90a1b, Frs2, Romo1, Ralgps2, Dapk3, Pigt, Sem1, Cebpd, Polr3a, Rps6ka1, Slc33a1, Nr2c2,
Bckdhb, Hmg20a, Dync2li1, Nfkbid, Slc35a3, Ppp1r10, Spc24, Naa35, Ino80b, Ece1, Saxo2, Dhx30, Zcchc10, Mlx, Rnf6, Psmd2, Ppih, Pign, Ubiad1, Fcor, Apbb1ip, Ergic3, Alkbh4, Cnot12, Csnk1d,
St8sia3, Dyrk2, Sgms1, Lig3, Nop56, Tll2, Dlat, Gata3un, Mrpl14, Gla, Kcnmb4, Cdc16, Rhot1, Stil, Fam98c, Knop1, Acaca, Ndufab1, Limd2, Tmem144, Cnpy3, Nfkb2, Rasal1, Mcrip2, Naxd,
Erbb2, Reep4, Snrnp27, Klf3, Acad10, Mpst, Ndufv3, Atpaf1, Fos, Arhgap30, Ccdc9, Bin2, Mief2, Coq7, Rsph3b, Bnc2, Stap1, Dus4l, Laptm4a, Dnaaf4, Rpl27a, Ralgapa2, Pank2, Herc3, Usp42,
Mrpl53, Bbc3, Rps9, Zc3hav1, Ubald2, Trip4, Supt5, Mmd2, Zscan26, Map10, Zfp94, Cfap58, Jag2, Bag5, Fus, Snx11, Pigl, Nhp2, Rpl41, Ctbs, Pcsk4, Ube2s, Xrcc5, Gfm2, Pfn4
